# positive regulation of metanephric mesenchymal cell migration by platelet-derived growth factor receptor-beta signaling pathway

Organism: Homo sapiens
Source: miEAA, miRPathDB GO Biological process mature

microRNAs (1):
hsa-miR-29b-3p
